Pgr (progesterone receptor)
Mus musculus, RegNetwork

Targets (21):
Abcb1b Esr1 Mapk10 Mapk11 Mapk12 Mapk13 Mapk14 Mapk8 Mapk9 Pik3ca Pik3cb Pik3cd Pik3cg Pik3r1 Pik3r2 Pik3r3 Pik3r5 Prkaca Prkacb Prkx Stat3
